# Myeloid cell, Embryo

Organism: Homo sapiens
Source: CellMarker 2.0
Tissue: Embryo
Condition: normal

Marker genes (2):
- GATA1 (GATA binding protein 1): experiment (PMID 33298886)
- NFE2 (nuclear factor, erythroid 2): experiment (PMID 33298886)

Cell Ontology: CL:0000763
Papers: Characterization and generation of human definitive multipotent hematopoietic stem/progenitor cells. Cell discovery 2020 (PMID 33298886)
